Organism: Homo sapiens
Source: Enrichr library Rummagene signatures
Set type: gene sets mined from supplementary tables of open-access papers
Resource: https://rummagene.com/

Labelled up (1156):
A4GNT, AADAT, AARS1, AARS2, ABCA1, ABCC1, ABCD1, ABCG2, ABHD17A, ABI2, ABLIM1, ABR, ACAA2, ACACA, ACADS, ACBD3, ACE, ACIN1, ACMSD, ACOX3, ACP2, ACP6, ACSBG2, ACSL3, ACSS1,
ACSS2, ACSS3, ACTBL2, ACTG1, ACTN2, ACTR2, ACVR1, ACVR2A, ACY1, ADA, ADAM9, ADAMTS20, ADARB2, ADTRP, AFDN, AGA, AGBL2, AGMO, AGPAT4, AHCY, AHNAK, AHSA1, AKR1B10, AKR1B15, ALAD,
ALDH3B1, ALDH8A1, ALDOC, ALG11, ALG8, ALKBH3, ALOX5, AMDHD2, ANK1, ANK3, ANKRD28, ANKRD50, ANKZF1, AP5M1, APBA1, APLP2, APMAP, APP, ARAP1, ARCN1, ARF1, ARFGEF2, ARHGAP20, ARHGAP23, ARHGAP24,
ARHGAP35, ARHGAP39, ARHGAP5, ARHGEF10, ARIH1, ARIH2, ASAH2, ASCC2, ASCC3, ASIC1, ASS1, ASTE1, ATG4C, ATP11B, ATP13A1, ATP1A2, ATP1B2, ATP2A2, ATP2B2, ATP2B3, ATP2B4, ATP6AP1, ATP6V0A1, ATP6V0C, ATP7A,
ATRX, ATXN1, ATXN7L3, AVIL, AVL9, B3GALNT1, B3GALT1, B3GALT5, B3GNT9, B4GALT1, B4GALT2, BACE1, BAK1, BAX, BCAS3, BCKDHA, BCL3, BDH1, BDP1, BECN1, BEST1, BEST2, BEST3, BIN1, BIRC2,
BIRC3, BIRC8, BMP1, BMS1, BNIP1, BOC, BPNT1, BRCA2, BRDT, BTAF1, BTBD7, BTK, BUB3, C8orf44-SGK3, CACTIN, CAD, CALCR, CALCRL, CALML3, CALR, CALU, CANX, CAPN1, CAPN5, CAPN9,
CARMIL1, CARNMT1, CARS1, CASP14, CASP6, CAT, CAV3, CCKAR, CCNB1, CCNG2, CCR2, CD151, CD63, CDC25C, CDC27, CDC50A, CDC6, CDK12, CDK2AP2, CDKL3, CDT1, CELA1, CELF2, CELSR1, CEP97,
CEPT1, CERK, CERS2, CHAC1, CHD1, CHD4, CHDH, CHEK2, CHMP2B, CIAO1, CIB2, CKAP5, CKS2, CLCN7, CLIC4, CLK2, CLN5, CLN6, CLN8, CLSTN1, CMA1, CMTM8, CNFN, CNIH1, CNNM2,
CNOT6L, COLEC10, COLEC11, COMTD1, COPB2, COQ10A, COQ7, CPA2, CPA6, CPSF4, CPSF6, CRBN, CREB1, CREB3L1, CREBBP, CREBRF, CRELD1, CRHR2, CRISP1, CRISPLD1, CROT, CSE1L, CSK, CSNK1G1, CTBP2,
CTNNA1, CTNNB1, CTNS, CTPS1, CTSB, CTSC, CTSF, CTSL, CTSV, CYP2A13, CYP2A6, CYP2A7, CYP2B6, CYP2F1, CYP2F2P, CYP2J2, CYP2U1, CYP46A1, DAB2IP, DACH1, DAP, DARS1, DBP, DCAF8, DCDC2,
DDC, DDHD1, DDHD2, DDR1, DDR2, DDX4, DENND11, DENND1C, DENR, DEPDC5, DGAT1, DGKI, DHCR7, DHFR, DHFR2, DHX37, DHX8, DIAPH1, DIP2C, DIS3L2, DLG2, DLG5, DLL1, DNAH10, DNAJA3,
DNAJB1, DNAJB8, DNAJC1, DNAJC3, DNASE2, DNMBP, DOCK1, DOCK8, DOK3, DPH6, DPP7, DRC9, DRD5, DSTYK, DTYMK, DUSP10, DUSP22, DUT, DYNLL2, DYRK1A, DYRK1B, ECPAS, EDEM1, EDEM2, EED,
EGFR, EGR1, EGR4, EIF1, EIF2AK3, EIF2S1, EIF2S2, EIF4E2, EIF4G3, EIF5, EIF6, ELAC2, ELAVL4, ELOVL3, ELOVL4, ELP2, EMC3, EML2, ENPEP, ENPP4, ENTPD4, ENTPD7, EPB41, EPB41L5, EPHX1,
EPHX3, EPN1, EPRS1, ERLEC1, ETF1, ETNPPL, ETV6, EXOSC10, EXOSC3, EXT1, EZR, FAAH, FANK1, FAR1, FARSB, FBL, FBXO32, FBXO4, FECH, FGD2, FGFRL1, FH, FKRP, FLVCR2, FMO1,
FNTA, FOLH1, FOLH1B, FOXA1, FOXK1, FOXO4, FREM1, FRMD5, FRMD6, FRRS1, FRS3, FTH1, FTMT, FUCA2, FYN, FZD5, GALNT1, GALNT10, GAPVD1, GAR1, GAS2L1, GATA3, GATA4, GATM, GCLC,
GCLM, GCNT1, GCNT2, GCNT3, GDAP2, GDPGP1, GET4, GFM2, GGACT, GGPS1, GLCE, GLI3, GLIPR2, GLMP, GLRA1, GLUL, GMIP, GNAI1, GNL3L, GNPAT, GNPNAT1, GNPTAB, GNPTG, GPN2, GPR137B,
GPR139, GPR183, GPX4, GRAMD1B, GRAP, GRAPL, GRIA3, GRIK2, GRIK4, GRIPAP1, GRM3, GRM5, GRN, GRTP1, GSK3B, GTF2H1, GTF2IRD2, GTF2IRD2B, GTPBP1, GTPBP2, H1-8, H2BC13, H3C13, H3C14, H3C15,
HAAO, HACL2, HADH, HADHA, HAL, HAO1, HCRTR1, HDHD5, HDLBP, HEATR6, HELZ, HELZ2, HEMK1, HGS, HGSNAT, HID1, HMBS, HMCN1, HMGXB4, HNRNPA2B1, HPGDS, HSP90AA1, HSP90AA4P, HSP90B1, HSP90B2P,
HSPA2, HSPA4L, HSPA5, HSPA8, HSPE1, HSPG2, HTR2A, HUNK, HUWE1, HYOU1, IARS1, IDH1, IGF2BP3, IGFALS, IMPDH2, INHBE, INPP4B, INPP5F, INSIG2, INSR, INTS11, INTS4, INTS8, IRS2, IRX5,
ITPKB, ITPR1, ITPR3, JRK, JRKL, KANK1, KCMF1, KCNB1, KCNK1, KCNQ1, KCTD20, KDM3A, KIAA2013, KIF13B, KIF20B, KIF26B, KIF2A, KLC4, KLF13, KLK13, KMT2A, KMT5C, KPNB1, KY, L3HYPDH,
LACTB, LAMA1, LAMB1, LAMC1, LAMP1, LCLAT1, LDAH, LDLR, LEF1, LETM1, LGR4, LGR6, LIG1, LIMD2, LIMK1, LIN9, LIPA, LIPE, LIPF, LMLN, LOXL2, LPCAT2, LRIG3, LRMDA, LRRC4B,
LRRK2, LTF, LZTR1, MAEA, MAGI2, MAN1A2, MAN2B1, MANF, MAOB, MAP3K1, MAP3K2, MAP3K3, MAP3K4, MAP3K5, MAP4K5, MAPKAPK3, MARK2, MAST4, MASTL, MAT1A, MAT2A, MBNL2, MBOAT2, MCCC2, MCM2,
MCM3AP, MCM4, MCM5, MCM7, MCOLN2, MDN1, ME1, MED13, MED21, MED8, MEF2C, MEGF6, MEIS2, MELTF, METTL14, METTL27, MEX3A, MEX3B, MFN2, MFSD12, MFSD2A, MGAM, MGAT2, MGLL, MGRN1,
MIB1, MICALL2, MIF, MINPP1, MIOS, MITF, MLXIP, MOGAT2, MORN4, MPDZ, MPPED1, MPV17L2, MRE11, MRPS2, MRPS27, MRPS30, MRPS5, MT-CO1, MT-CO2, MT-ND1, MTCH1, MTG2, MTHFD1, MTHFR, MTMR4,
MTR, MTREX, MTRR, MTTP, MUC2, MYCBP2, MYCBPAP, MYH11, MYLK, MYO5A, NABP1, NADK, NAGS, NAPRT, NARS1, NASP, NBAS, NCAPD2, NCAPG, NCEH1, NCOR1, NDRG1, NDRG3, NEK4, NELFA,
NFAT5, NFX1, NFYA, NID2, NIP7, NKX2-2, NLGN4X, NLGN4Y, NLK, NOC4L, NOG, NOL4L, NOP56, NOTCH1, NOTCH3, NOTCH4, NPR1, NPR2, NR5A2, NRDC, NRSN1, NRXN3, NSD2, NSD3, NUCB1,
NUMB, NUP210, NUP85, NUP93, NUTF2, NVL, NYNRIN, ODC1, OGA, OPCML, OPLAH, ORAI2, OSBPL2, OSBPL6, OSR1, OSTM1, OTOF, OTUD6A, P2RX4, PAH, PAM, PAN2, PANK1, PANK2, PANX2,
PARD6B, PARP2, PAX5, PAX6, PAXIP1, PCDH1, PCDH11X, PCDH11Y, PCDHGA10, PCF11, PCNA, PCSK2, PDCD4, PDE8A, PDIA5, PDIA6, PDPK1, PDPK2P, PDSS2, PGAP1, PGAP2, PGGHG, PGLYRP1, PGLYRP3, PGRMC2,
PHACTR4, PHB2, PHF7, PHGDH, PHYHD1, PI15, PI16, PI4K2A, PIAS2, PICALM, PIEZO2, PIF1, PIGK, PIGZ, PIM1, PIP4P2, PISD, PITHD1, PKD1L2, PKM, PLA2G15, PLA2G2E, PLA2G3, PLA2G6, PLB1,
PLBD2, PLCG1, PLD3, PLEKHF2, PLEKHG6, PLG, PLIN5, PLPP1, PMPCA, PMPCB, PMS1, PNPLA2, POGK, POLR1B, POLR2A, POLR3A, POT1, PPA1, PPID, PPIL6, PPP1R37, PPP1R3B, PPP1R9B, PPP2R5D, PRCP,
PRKAA2, PRKACB, PRKAG1, PRKAG3, PRKAR1B, PRKAR2B, PRKG2, PRMT5, PROM1, PROX1, PRPF40A, PRPF8, PRPS1, PRSS12, PRUNE1, PRXL2B, PSAP, PSAPL1, PSMA3, PSMA6, PSMB6, PSMD13, PSMD2, PSMD7, PSME3,
PSME4, PTCH1, PTPN4, PTPRQ, PTPRT, PUM3, PUS10, PYCR3, RAB10, RAB11A, RAB1B, RAB1C, RAB32, RAB3GAP1, RAB43, RAB5B, RAB7A, RAB9B, RAC1, RADIL, RALGPS1, RANGAP1, RAP2C, RAPGEF2, RAPGEF4,
RAPH1, RARS1, RASGRF1, RASSF1, RB1CC1, RBBP4, RBCK1, RBM15, RBM25, RBMS1, RBPJ, RCC1, RCOR2, RDH13, REV3L, RFC1, RGR, RGS6, RHBDF1, RHOB, RIN2, RINT1, RIPOR1, RMND5A, RNF11,
RNF145, RNF167, RNF25, ROR1, RPA1, RPN1, RPS6KB1, RPS6KB2, RREB1, RRM2, RRM2B, RRP9, RTCB, RTP3, RUNX1, RXFP2, RXRG, SACM1L, SART1, SBNO1, SCAMP1, SCARB2, SCNN1B, SCNN1G, SCRT1,
SCUBE1, SCYL2, SDCBP, SDR16C5, SDR9C7, SEC22B, SEC24A, SEC24B, SEC24C, SEC31A, SELENOM, SEMA4A, SEPHS1, SERPINB13, SESN1, SETD6, SETMAR, SF3B1, SFRP5, SFTPA1, SFTPA2, SGK3, SIK2, SIL1, SIX1,
SKIC8, SLC11A2, SLC12A4, SLC13A3, SLC15A2, SLC15A4, SLC16A12, SLC16A14, SLC16A4, SLC16A6, SLC16A9, SLC17A5, SLC17A6, SLC20A1, SLC22A3, SLC22A5, SLC22A6, SLC23A2, SLC24A5, SLC25A1, SLC25A19, SLC25A20, SLC25A24, SLC25A30, SLC25A42,
SLC26A11, SLC26A5, SLC2A1, SLC2A13, SLC30A1, SLC30A10, SLC31A1, SLC35B1, SLC35B2, SLC35E1, SLC35F2, SLC35F5, SLC35F6, SLC36A4, SLC37A2, SLC38A10, SLC38A7, SLC39A7, SLC46A1, SLC46A3, SLC47A1, SLC47A2, SLC4A1, SLC4A11, SLC50A1,
SLC52A3, SLC66A1, SLC6A19, SLC6A5, SLC6A6, SLC71A1, SLC7A1, SLC7A11, SLC7A2, SLC7A6, SLC8A1, SLC9A2, SLC9A8, SLCO1B1, SLCO1B3, SLCO1B7, SLIT2, SMAP2, SMARCAD1, SMC2, SMCR8, SMG1, SMPD4, SMPDL3B, SMTN,
SNRNP200, SNRPA1, SNTB1, SNX14, SNX29, SNX29P2, SNX30, SNX33, SOAT1, SOCS7, SOD1, SOS1, SOX13, SOX2, SPCS2, SPECC1L, SPG21, SPNS1, SPR, SPRED1, SQSTM1, SRC, SRCAP, SREBF2, SRF,
SRP54, SRP72, SRR, SRSF1, SRSF4, SS18L1, SSB, SSR2, SSR4, SSRP1, SSTR5, STAC2, STAT5A, STK25, STK32B, STK36, STK38L, STK4, STT3A, SUCLG2, SULT1C3, SULT1C4, SURF4, SUSD2, SUZ12,
SVOPL, SYP, SYT15, SYT15B, SYT17, SYT7, SYTL3, SYVN1, TAF1, TAF1L, TAGAP, TAPT1, TARDBP, TBC1D10B, TBC1D13, TBC1D23, TBC1D25, TBC1D30, TBC1D5, TCAF2, TCAF2C, TDRD1, TEAD3, TENM2, TENT5A,
TESK2, TEX2, TFAP2D, TFDP1, TFDP3, TFEB, TFG, TFPI, TGFB1I1, TGFBI, THADA, THRB, TIA1, TIMM44, TJP1, TLCD4, TMC5, TMEM106A, TMEM116, TMEM135, TMEM165, TMEM184C, TMEM214, TMEM245, TMEM33,
TMEM41A, TMEM65, TMPRSS15, TMTC3, TMUB2, TNC, TNPO3, TNS1, TNXA, TNXB, TOB2, TOMM40, TOP3B, TOX4, TPP2, TRA2B, TRAF2, TRAF3, TRAF5, TRAF6, TRAM1, TRHDE, TRIM2, TRIP12, TRMT10C,
TRMT2A, TRPM2, TSPAN3, TSPAN31, TSPAN6, TTPAL, TUBA1A, TUBA8, TUFM, TXNDC11, TYMP, U2AF2, UAP1L1, UBA52, UBASH3B, UBB, UBC, UBE2H, UBR2, UBR7, UGCG, UGGT1, ULK2, UNC13B, UNK,
UPF1, UPF3B, USE1, USF1, USP14, USP3, USP39, USP4, USP43, UTP20, VAMP3, VAMP8, VARS1, VMP1, VPS13D, VPS35L, VPS54, VPS8, VRK1, WARS1, WDR3, WDR41, WDR44, WDR45B, WDR53,
WDR7, WDR75, WHRN, WIPI2, WNK1, XIAP, XPO7, XPOT, XPR1, YIPF1, YKT6, YPEL3, YTHDF2, ZAN, ZBED5, ZBTB17, ZCCHC10, ZCCHC13, ZCRB1, ZDHHC21, ZDHHC5, ZFAND5, ZFAND6, ZFHX3, ZMYM1,
ZMYM5, ZNF236, ZNF521, ZNF609, ZNFX1, ZYG11B

Gene list: PMC9249923-41467 2022 31385 MOESM7 ESM.xlsx-S4c 1960 apobS UP-uniprot Id Human
Study: PMC9249923
